anaplastic large cell lymphoma
Rattus norvegicus, Alliance of Genome Resources disease annotations

A non-Hodgkin lymphoma involving aberrant T-cells.

Identifier: DOID:0050744
Synonyms: anaplastic large-cell lymphomas; CD30+ Anaplastic Large Cell Lymphoma; CD30 Positive Anaplastic Large Cell Lymphoma; Ki 1 Lymphoma; Ki-1 Lymphomas; Lymphoma, Large-Cell, Ki-1
Parent terms: is a T-cell non-Hodgkin lymphoma
Evidence codes: IEA electronic annotation

Associated genes (2):
- Irf4 (interferon regulatory factor 4): implicated via orthology, IEA based on IRF4 (Hsa)
- Junb (JunB proto-oncogene, AP-1 transcription factor subunit): marker via orthology, IEA based on JUNB (Hsa)
